Organism: Homo sapiens
Source: Harmonizome dataset HMDB Metabolites of Enzymes
Set type: metabolite
Association: protein-metabolite associations by manual literature curation
Measurement: association by literature curation

Genes (34):
LIPC DGAT1 APOA4 APOA5 PNPLA4 APOB CES1 CETP LIPE CD36 PNLIPRP2 PNLIP LIPF CPT1A APOA1 CPT2 SLC27A1 APOC3 MTTP PNPLA3 APOE PNLIPRP1 P4HB MOGAT3 CPT1B
LIPG MGLL MOGAT2 LIPA CEL PLB1 LPL DGAT2 MOGAT1

Gene list: TG(18:3(6Z,9Z,12Z)/22:5(7Z,10Z,13Z,16Z,19Z)/18:3(6Z,9Z,12Z))
Link: http://www.hmdb.ca/metabolites/HMDB53223
